# maturation of LSU-rRNA

Organism: Sus scrofa
Source: Gene Ontology annotations
Aspect: biological process
Evidence codes: IBA biological aspect of ancestor; IEA electronic annotation

Any process involved in the maturation of a precursor Large SubUnit (LSU) ribosomal RNA (rRNA) molecule into a mature LSU-rRNA molecule.

Genes annotated directly (2):
- DDX55 (DEAD-box helicase 55): involved in, IBA; IEA
- RPF2 (ribosome production factor 2 homolog): involved in, IEA

Genes annotated directly: involved in, IBA (7):
- A0A5G2QBT0
- EIF6 (eukaryotic translation initiation factor 6)
- LAS1L (LAS1 like ribosome biogenesis factor)
- NOP2 (NOP2 nucleolar protein)
- RPF1 (ribosome production factor 1 homolog)
- RPL7A (ribosomal protein L7a)
- TRMT112 (tRNA methyltransferase activator subunit 11-2)

Further genes annotated to more specific terms (22):
A0A286ZYG1 A0A287B0X4 A0A8W4FC26 ARID4B BOP1 DDX18 DDX54 FTSJ3 MAK16 NOL9 NSA2 PAK1IP1 PES1 PPAN RPL35 RPL7 RPL7L1 TSR2 URB1 WDR12 ZNHIT3 ZNHIT6

Identifier: GO:0000470
Parent terms: is a rRNA processing; part of ribosomal large subunit biogenesis
Child terms with annotated genes: maturation of LSU-rRNA from tricistronic rRNA transcript (SSU-rRNA, 5.8S rRNA, LSU-rRNA) (23)
